GO term: heme biosynthetic process
Species: Sus scrofa
Database: Gene Ontology annotations
Description: The chemical reactions and pathways resulting in the formation of heme, any compound of iron complexed in a porphyrin (tetrapyrrole) ring, from less complex precursors.
Identifier: GO:0006783
Synonyms: haem biosynthesis; haem biosynthetic process; heme anabolism; heme biosynthesis; heme formation; heme synthesis
Parent terms: is a porphyrin-containing compound biosynthetic process; is a heme metabolic process; is a pigment biosynthetic process
Child terms with annotated genes: heme A biosynthetic process (7); heme B biosynthetic process (8)
Aspect: biological process
Evidence codes: IBA biological aspect of ancestor; IEA electronic annotation; ISS sequence or structural similarity

Genes annotated directly (6):
- A0A286ZXY0: involved in, IBA
- FECH (ferrochelatase): involved in, IEA; IBA
- ALAS1 (aminolevulinate, delta-, synthase 1 pseudogene): involved in, IBA
- UROD (uroporphyrinogen decarboxylase): involved in, IBA
- PGRMC1 (progesterone receptor membrane component 1): involved in, ISS; IEA
- ATP5IF1 (ATP synthase inhibitory factor subunit 1): involved in, ISS; IBA

Genes annotated directly: involved in, IBA; IEA (4):
ALAD, ALAS2, CPOX, PPOX

Genes annotated directly: involved in, IEA (4):
- COX10 (cytochrome c oxidase assembly factor heme A:farnesyltransferase COX10)
- FLVCR1 (FLVCR choline and heme transporter 1)
- FXN (frataxin)
- ABCB10 (ATP binding cassette subfamily B member 10)

Further genes annotated to more specific terms (2):
- UROS (uroporphyrinogen III synthase)
- COX15 (cytochrome c oxidase assembly homolog COX15)
